Organism: Homo sapiens
Source: Enrichr library Rummagene signatures
Set type: gene sets mined from supplementary tables of open-access papers
Resource: https://rummagene.com/

Labelled down (415):
CNOT6L REC8 RIC3 POLR3E RAP2C GPR132 IFITM2 SUSD4 MT2A TMEM259 PPP2R5C LYRM4 TRIM33 NDUFA6 SMN2 KCNAB1 POLR1F FYTTD1 LRRC37A MICA FBXO4 DIP2C ARRDC2 TBC1D32 SCAF11
DUSP5 POLR2M MAN2B1 MTCP1 EIF4G1 SCNM1 ZBTB37 METTL17 MYLIP AKAP17A UQCRC2 PPP1CB SF3A1 NRAS SAMD4B ARID5A SLC23A2 ZPR1 BCL3 CCND2 MTHFD2 TOB1 PXN ZBTB49 CDIN1
IBA57 C1D CCNL1 RNMT CCNH MMD IDS NFKBIZ TOP1MT LY6E CHST11 UTRN CLPP DUSP16 UBALD2 NOLC1 UNK HIF1A PLCB1 LLPH CTAGE1 SLC3A2 MAP3K8 NFXL1 BUD31
NXT1 MTERF2 SCLT1 PTGER4 CHCHD10 NUDT21 DDTL LRRC37B STK17B PHF20 C1QBP CREBBP ZNF777 GTF2F1 TRUB1 SRM RHOH GOSR2 MORN3 CTAGE6 BOLA3 RHBDD1 VCPIP1 COX8A PLCB2
SOCS3 LCP1 RNF125 SOCS1 CNOT2 PRRC2B BCL2L14 MAGT1 REEP3 GSPT1 CHCHD2 THUMPD3 CTBS GGT7 BORCS5 DDIT4 PAG1 TIPARP MAGOHB EIF5A AAK1 OS9 TLR1 PET100 ANGEL2
RASAL2 ZBTB10 CAPG GCOM1 WIPF1 POLR2A PIK3R1 LMNA ZBTB11 RBM15 SPNS3 FURIN COX7A2 NMB FOXN3 ATP7A MACROD2 IQCE AXIN2 NUP35 ABHD10 FKBP1A CMIP CYP2R1 ANKRD11
IFT22 NAMPT TNFAIP3 SIK1 ARID5B MEMO1 SAMD8 HBD ZEB1 SMN1 TMEM167B STK4 SCAMP4 DHRS3 RBMS2 PIGQ PSME4 IFITM3 CSRNP1 G3BP2 DDX27 SAAL1 IGF1R CR1 JUNB
THUMPD2 GABPB1 RNF19A RPF1 RANBP2 MYZAP DTNB SCPEP1 SPON2 WDR26 WASHC2A TBC1D15 CSNK2B ATP6V0A2 RBM33 DENND1C CHD6 FUBP1 SEC14L1 CEP57 DRG2 SLC39A6 NOMO3 SMIM19 ZFAND5
SEC61G EMB IARS1 SLC2A3 PDE4B HMGA1 RNF157 NDUFA13 ZBTB40 PDCL3 AP3M2 MIDN PLAC8 AFG3L2 COX7A2P2 CTAGE4 CD69 USP36 SIDT2 MIA2 MYBL1 ATXN7 TSPYL2 CTSW PIGT
SPTY2D1 XPA UQCRHL IL2RB ERCC1 FUS NUBPL ZDHHC12 VWA8 BACH2 HBB CWF19L1 HDHD5 SYAP1 ZNF512 MED12 NPM1 SRGN STK11 CTSH HBA2 CEMIP2 LARP1 EIF5AL1 MPHOSPH9
JUN CHCHD2P9 AHI1 DHDDS MICB SMCHD1 EML4 ARSG LEMD3 DNAJC4 SLAIN2 MATK LANCL2 PRDX6 SAMSN1 PRRC2A ZNF182 RBPJ PRMT1 CBLB HNRNPL HSPA5 BRD1 CSRNP2 SUGP2
PALS1 PMAIP1 MARCHF8 NCR3 PIKFYVE SRRM1 RREB1 CR1L RGS1 DNAJB1 FOSL2 RABAC1 SH3D19 KANSL3 FRY SH3BGRL ARSA DHX36 PSTK LRIG1 DHX57 CTAGE8 DPP4 CS EFHD2
RGS2 ZFP36L2 SNRPF CES4A HERPUD2 SIGIRR PTPN22 NAP1L5 ENTREP2 WASHC2C PDE4D SLC25A26 TTN MSN DDT RCN2 ATP11B NOMO1 C5AR2 CIRBP ERN1 TFRC CHCHD6 ETS2 CHD2
ZCCHC4 CD7 H2AJ LRRFIP2 S100A9 PRKCSH IRAK1 PHF11 GABARAPL3 SLA2 MFF NOMO2 ATOSA NR4A2 GRPEL1 ZNF281 PPP2R2B PUSL1 ANKRD37 TSHZ1 ETFDH UQCRH NELL2 MYDGF HBA1
SNRPE SSR4 OGDH LRRC37A2 ABCG1 CDK17 RMC1 TBP CRYBG1 NPC2 SIRAL2 ALG13 ABI1 PHIP SLC38A1 VPS37B TNFRSF4 TRAPPC9 MPZL3 ZBTB1 LGALS3BP IRS2 PDPR SERTAD1 CXCR4
PRNP TXNDC12 CFAP68 FKBP1C AREL1 SYTL2 AKAP17BP CTAGE15 HAUS6 MIB2 TANC2 STEEP1 SLC2A14 TMEM127 ATG2A PDE3B CCR4 PRRC2C LMAN1 RUNX3 ADAM19 CREM ACBD5 CYTIP LRRC37A3
KPNA4 RELB UROS CTAGE9 RAPGEF1 CCT2 POLR2K GABARAPL1 INPP5D PSMD7 AREG MT1X CEP120 GADD45G PRKD3

Gene list: PMC7966680-mmc2.xlsx-CNS-h Signature-Down
Study: PMC7966680
